GO term: protein auto-ADP-ribosylation
Species: Homo sapiens
Database: Gene Ontology annotations
Description: The ADP-ribosylation by a protein of one or more of its own amino acid residues, or residues on an identical protein.
Identifier: GO:0070213
Synonyms: protein amino acid auto-ADP-ribosylation
Parent terms: is a post-translational protein modification
Aspect: biological process
Evidence codes: IBA biological aspect of ancestor; IDA direct assay; IEA electronic annotation; IMP mutant phenotype

Genes annotated directly (12):
- TNKS2 (tankyrase 2): involved in, IDA PMID:21478859; IEA
- PARP16 (poly(ADP-ribose) polymerase family member 16): involved in, IMP PMID:22701565; IMP PMID:23103912; IDA PMID:25043379; IDA (has input RPL24; has input RPS6; negatively regulates cytoplasmic translation) PMID:34314702
- PARP1 (poly(ADP-ribose) polymerase 1): involved in, IDA PMID:15607977; IDA PMID:20388712; IDA PMID:29234005; IDA PMID:30675909; 3 more
- PARP12 (poly(ADP-ribose) polymerase family member 12): involved in, IDA PMID:25043379; IBA
- PARP11 (poly(ADP-ribose) polymerase family member 11): involved in, IDA PMID:25043379; IBA
- PARP3 (poly(ADP-ribose) polymerase family member 3): involved in, IDA PMID:25043379; IEA
- PARP8 (poly(ADP-ribose) polymerase family member 8): involved in, IDA PMID:25043379
- TIPARP (TCDD inducible poly(ADP-ribose) polymerase): involved in, IBA
- PARP10 (poly(ADP-ribose) polymerase family member 10): involved in, IMP PMID:23575687; IDA PMID:25043379
- PARP6 (poly(ADP-ribose) polymerase family member 6): involved in, IDA PMID:25043379
- TNKS (tankyrase): involved in, IDA PMID:21478859; IEA
- PARP2 (poly(ADP-ribose) polymerase 2): involved in, IDA PMID:32939087; IDA PMID:34108479; IEA
